Organism: Homo sapiens
Source: Rat Genome Database Pathway Ontology annotations
Evidence codes: EXP inferred from experiment; IEA electronic annotation

Genes annotated directly: EXP from SMPDB; IEA from KEGG (5):
- ACP1 (acid phosphatase 1)
- ENPP1 (ectonucleotide pyrophosphatase/phosphodiesterase 1)
- FLAD1 (flavin adenine dinucleotide synthetase 1)
- RFK (riboflavin kinase)
- TYR (tyrosinase)

Genes annotated directly: IEA from KEGG (7):
- ACP6 (acid phosphatase 6, lysophosphatidic)
- ENPP3 (ectonucleotide pyrophosphatase/phosphodiesterase 3)
- ACP3 (acid phosphatase 3)
- ACP2 (acid phosphatase 2, lysosomal)
- ACP4 (acid phosphatase 4)
- BLVRB (biliverdin reductase B)
- ACP5 (acid phosphatase 5, tartrate resistant)

Pathway: riboflavin metabolic pathway
Those metabolic reactions involving riboflavin, also known as vitamin B2 - a water-soluble vitamin. B2 occurs in several products and is a precursor for flavin coenzymes.
Identifier: PW:0000137
Parent terms: is a metabolic pathway of cofactors, vitamins, nutrients
